Organism: Sus scrofa
Source: Gene Ontology annotations
Aspect: molecular function
Evidence codes: IBA biological aspect of ancestor; IEA electronic annotation; ISS sequence or structural similarity

Genes annotated directly (3):
- QDPR (quinoid dihydropteridine reductase): enables, IBA
- HSD17B8 (hydroxysteroid 17-beta dehydrogenase 8): enables, IEA; ISS
- RNLS (renalase, FAD dependent amine oxidase): enables, IEA

Shown not to apply (1):
- CRYZ (crystallin zeta): enables, ISS

GO term: NADH binding
Binding to the reduced form, NADH, of nicotinamide adenine dinucleotide, a coenzyme involved in many redox and biosynthetic reactions.
Identifier: GO:0070404
Synonyms: NAD (reduced) binding; reduced NAD binding; reduced nicotinamide adenine dinucleotide binding
Parent terms: is a anion binding; is a NAD binding
